GO term: miRNA transcription
Species: Canis lupus familiaris
Database: Gene Ontology annotations
Description: The cellular synthesis of microRNA (miRNA) transcripts. MicroRNA genes are synthesized as primary (pri) miRNA transcripts and subsequently processed to produce the ~22nt miRNAs that function in gene regulation.
Identifier: GO:0061614
Synonyms: microRNA gene transcription; miRNA gene transcription; pri-miRNA transcription by RNA polymerase II; pri-miRNA transcription from RNA polymerase II promoter; primary miRNA gene transcription
Parent terms: is a DNA-templated transcription; is a miRNA metabolic process
Aspect: biological process
Evidence codes: IEA electronic annotation

Genes annotated directly (1):
- DDX17 (DEAD-box helicase 17): involved in, IEA
